Peripheral angiopathy in diseases classified elsewhere
Homo sapiens, Enrichr library PheWeb 2019

Set type: genes mapped to variants associated with a trait
Resource: http://pheweb.sph.umich.edu/

Genes (15):
- ABCD3 (ATP binding cassette subfamily D member 3)
- DUSP22 (dual specificity phosphatase 22)
- ERMP1 (endoplasmic reticulum metallopeptidase 1)
- FOXD2 (forkhead box D2)
- LEPR (leptin receptor)
- MEF2C (myocyte enhancer factor 2C)
- NKAIN3 (sodium/potassium transporting ATPase interacting 3)
- OLFM1 (olfactomedin 1)
- PCDH7 (protocadherin 7)
- RIC1 (RIC1 partner of RAB6A GEF complex)
- SLC35F4 (solute carrier family 35 member F4)
- SORCS1 (sortilin related VPS10 domain containing receptor 1)
- TBCA (tubulin folding cofactor A)
- TBX5 (T-box transcription factor 5)
- TOP2B (DNA topoisomerase II beta)
